ZNF469 (zinc finger protein 469)
Homo sapiens, ChEA3 tissue library, endocrine glands

Content: genes co-expressed with the factor in samples of this tissue

Co-expressed genes (300):
CTB-133G6.1, PFKFB3, TAGAP, PIK3CG, ADAMTS2, P2RY13, TMEM121B, TLR8, GPD1, TLR1, DEFA3, FLT3, PLA2G2A, RP11-298A10.2, C22orf15, UCP1, TRAV13-1, RP11-423F24.3, GZMB, LSM1P1, MBOAT4, GPR31, RPL6P29, RBP4, RFPL4AL1,
XCR1, AKIRIN1P2, AC005189.6, AC005105.2, RP11-262M14.2, MTND5P24, HPR, RP11-724O16.1, RP11-181C21.4, H4C1, RP11-667K14.8, PXDN, RP1-261G23.4, LGALS2, H2BC11, TRAV17, TRAT1, DHX40P1, MYO9B, CLEC9A, RP11-379K17.2, IL32, RP3-348I23.3, KRT18P12, KRTAP10-4,
AF165138.7, H2BC6, H2BC10, ANKRD13B, LIPE, TMEM71, RP13-93L13.1, TRBV7-5, CLUH, DCANP1, CRYZP2, IDO1, CPA3, CTD-3105H18.16, PRKAR1AP1, TRDV3, TMEM107, AC098824.6, SH3PXD2A, MS4A4A, H3C11, HES5, TRAV8-2, TBATA, ENSAP2,
AD000671.6, FUT7, Z83313.1, TRAV9-2, TNFSF8, EIF4A2, H4C5, RP11-428P16.2, FP325317.1, RPL21, TRARG1, SEMA6C, IFIT1B, RP11-358L22.2, ATG12P2, LILRA4, SYDE1, MMP2, RBBP8P1, TRAV12-3, ICOS, TNFSF18, SPATA46, ANTXR2, PLCB3,
TRAV12-2, SPON1, CIDEA, MAGED4, CTC-303L1.1, ITGA4, LHX6, BLTP3A, VOPP1, ZNF890P, TRAV19, CD163L1, H2AC19, H2AC8, CLEC4C, AC018755.18, HNRNPA1P5, C10orf105, LRCH1, JAM3, RPL23AP50, RANBP1, RAPGEF1, S100A8, KIR2DL4,
HOXB6, MRPL37P1, WDR74, WDFY4, CTD-2224J9.8, H2BC8, H2BC21, RP11-540D14.8, SMIM3, SIRPA, SNHG32, DPYSL2, H2AC12, H4C11, NID1, CTIF, C19orf48P, UBAP2, PCK1, CSKMT, SRPX2, H2BC14, RP11-637O19.3, SAMSN1, H2BC7,
FCMR, RP11-177N22.2, MEP1A, RP11-130L8.3, ABCB5, MAP3K3, RP4-613B23.5, CXCR1, AC069368.3, ACSL1, PXMP2, TBC1D9, DIP2C, GNL3, CYTIP, ACKR1, CSF2RB, ZBTB12BP, MPO, LPL, AC004386.4, GBE1, NOP58, MSC, HOXD4,
MTND5P25, CASTOR2, CSF1R, KLF11, PPP1R18, ST8SIA2, PTX3, MPEG1, RP11-301M17.1, TRBV7-2, SH3RF3, TRAV4, DDX39B, H1-3, H4C9, L1CAM, RP11-104G3.7, ADCY9, RP11-958N24.1, SOX17, C14orf132, NMRK1, KIF26A, RPL22L1, ADAMTS1,
NEK7, AC013264.1, PLXNA1, IGKV2D-24, GPR78, TRAV26-2, MKRN4P, ABCF3, EIF1AX, PLIN1, C6, RPL13A, ABR, GPR153, GPR183, IL10RA, ANGPTL4, MN1, AMIGO3, IL18R1, H2AC4, DKC1, SUSD1, DSE, S100A12,
MFAP5, GAL, H4C16, ADCY5, SNCB, H2BC3, DCHS1, IGSF10, AKAP12, SCUBE2, BACE2, TRPM2, NRROS, TMEM151B, XXBAC-B562F10.12, MAN2B1, ATP10A, NWD2, GPC1, IL4I1, PTPRO, PCDHGA12, GFRA1, KIAA0930, PAQR5,
POLG, AC003002.6, GALNT8, NTRK1, RTN4, ADCY7, STK38, CSF1, TMC5, SGK2, GRIN2D, UBAP2L, CCAR1, SOX10, NLRC4, RNF149, PRSS12, TLNRD1, CFP, PLIN4, ANGPTL7, AC010900.2, TRIM62, ARGFX, TIMP4,
TNFAIP3, RP11-514O12.4, KLC1, RAP2A, ANXA2, MAMDC2, TTYH3, HSD17B1P1, H2BC18, TMEM200C, ASPHD1, TAF15, ACTN1, BTLA, ARL2-SNX15, CNP, SSC5D, H4C8, COL5A1, EDNRA, PKD1, SCAND3, FABP4, CLEC12A, RP1-34B20.21
